Transcription factor: MTH1 (Mth1p)
Species: Saccharomyces cerevisiae
Database: TFLink, small- and large-scale evidence

Targets (316):
ACK1, ADD66, ADE1, AEP1, AEP2, AFT2, AGE2, APC2, APM1, APM3, APS2, AQR1, ARG4, ARG80, ARI1, ARO2, ARO7, ARP2, ARP6, ARP9, ATC1, ATP11, ATP23, BAT2, BBP1,
BER1, BRR1, BSC1, BTS1, BUB3, CAF20, CAJ1, CAP1, CBP3, CCE1, CCL1, CCS1, CDC12, CDC21, CDC31, CDC33, CDC34, CDC40, CDC5, CET1, CKS1, CLN1, COG2, COQ11, CPR1,
CRP1, CSL4, CTK2, CUP9, DAN1, DAS2, DBP5, DBP6, DBP8, DBR1, DCR2, DDP1, DOT5, DPB4, DSN1, DUS1, DXO1, DYN3, EAF3, EAP1, ELF1, ELP4, EMP47, ENV9, ERG20,
ESA1, ETR1, ETT1, EXO1, FOL2, FRE3, FRE5, FRT1, GCD10, GCD6, GIM5, GIR2, GIS2, GLE2, GLR1, GND1, GOS1, GPX2, GTB1, GVP36, GYP6, GZF3, HAL1, HCR1, HEH2,
HEM4, HIF1, HIR2, HIS2, HIS3, HMS1, HPF1, HRI1, HRK1, HSP30, HST1, HST3, ICT1, IDI1, IDP3, INO2, INP53, IRA2, ISU1, JSN1, KIN1, KIN3, KIN4, KRR1, KTI12,
LSM1, LTP1, MAG2, MAK11, MAS1, MDY2, MED1, MED11, MET14, MEX67, MKS1, MNN9, MOB1, MOT2, MRP51, MRPL31, MRPL32, MRPL36, MRPL50, MRPL9, MRT4, MRX12, MRX4, MSC6, MSN2,
MSO1, MSS1, MTD1, MTF2, MTR10, NAT2, NCP1, NDE1, NET1, NMT1, NNF1, NOB1, NOP19, NOT5, NPA3, NRG1, NSA1, NUP53, OCA1, OPY1, PAN2, PAP2, PCL1, PCL2, PDR17,
PEX25, PFK27, PHO5, PIN4, PLP2, POM34, POP2, POP5, PPX1, PRE6, PRE9, PRM4, PRP45, PRP46, PTC7, PTR3, PUP2, RAD23, RAM2, RAS2, RBG2, RCF2, RCL1, RCY1, RFA2,
RFC4, RFC5, RHO2, RHO3, RHO5, RIB5, RIB7, RKI1, RKM1, RNH202, RPA49, RPC25, RPC34, RPD3, RPL13B, RPL15B, RPL22B, RPN10, RPN13, RPS1B, RPS4B, RPS8B, RPT1, RPT3, RRG7,
RRP45, RRP7, RSC58, RSP5, RTP1, RTT109, SAF1, SAM37, SAM4, SAS2, SCP1, SCS3, SEC22, SEC28, SEC72, SEC8, SED5, SFM1, SFT1, SGO1, SIC1, SLX5, SMB1, SNX3, SPC34,
SPO20, SPT15, SRV2, SSA1, SSO2, SST2, SSU72, STB1, STM1, STO1, STP22, STP4, SUC2, SUT1, SUT2, SVF1, SWI1, TAF14, TAF6, TFA1, TFB2, TFB4, THG1, TIF3, TIF34,
TIF5, TIP41, TOP2, TOS4, TPO2, TPT1, TRM8, TRS20, TSC10, TTI2, TYR1, UBC6, UFE1, VHR2, VMA8, VPH2, VPS1, VPS24, VPS38, VPS54, VPS69, VPS71, VTH2, WHI2, WTM2,
YAF9, YAP1, YAP1802, YCK1, YFH1, YKT6, YOX1, YPK2, YPT31, YRA2, YRB1, YRO2, YTM1, YVH1, ZDS1, ZIM17
